GO term: prenyltransferase activity
Species: Macaca mulatta
Database: Gene Ontology annotations
Description: Catalysis of the transfer of a prenyl group from one compound (donor) to another (acceptor).
Identifier: GO:0004659
Parent terms: is a transferase activity, transferring alkyl or aryl (other than methyl) groups
Child terms with annotated genes: protein prenyltransferase activity (7); 4-hydroxybenzoate polyprenyltransferase activity (2); protoheme IX farnesyltransferase activity (1); squalene synthase [NAD(P)H] activity (1); prenyl diphosphate synthase activity (8); menadiol geranylgeranyltransferase activity (1)
Aspect: molecular function
Evidence codes: IBA biological aspect of ancestor; IEA electronic annotation

Genes annotated directly (5):
- UBIAD1 (UbiA prenyltransferase domain containing 1): enables, IBA; IEA
- PDSS2 (decaprenyl diphosphate synthase subunit 2): enables, IEA; IBA | contributes to, IEA
- NUS1 (NUS1 dehydrodolichyl diphosphate synthase subunit): enables, IEA | contributes to, IEA
- PDSS1 (decaprenyl diphosphate synthase subunit 1): enables, IEA; IBA | contributes to, IEA
- DHDDS (dehydrodolichyl diphosphate synthase subunit): contributes to, IEA

Genes annotated directly: enables, IEA (9):
A0A1D5QBT1, COQ2, COX10, FDPS, FNTA, GGPS1, HOOK3, PTAR1, RABGGTA

Further genes annotated to more specific terms (4):
FDFT1, FNTB, PGGT1B, RABGGTB
